# ZFP91 (ZFP91 zinc finger protein, atypical E3 ubiquitin ligase)

Organism: Homo sapiens
Source: TFLink, small- and large-scale evidence

Targets (1262):
AAAS, AACS, ABCA4, ABCA7, ABCC12, ABCD3, ABCG4, ABHD6, ABHD8, ABI1, ABR, ACAP3, ACOT13, ACSM1, ACSM3, ACTL6B, ACTL8, ACTN2, ACTR1B, ACVR1, ADAMTSL5, ADARB1, ADCK1, ADCY6, ADGRB2,
ADGRD1, ADGRG1, ADH5, ADNP, ADORA1, ADPRHL1, ADRA1A, ADRB3, AGA, AGO2, AGO3, AGPAT4, AHCY, AHCYL2, AHDC1, AIFM1, AKR1B1, AKT2, ALDOA, ALKBH5, AMBRA1, AMER1, ANAPC7, ANGEL2, ANKFN1,
ANKMY1, ANKRD10, ANKRD13B, ANKRD17, ANKRD24, ANLN, ANO10, ANO5, ANO6, ANP32E, AOX1, AP3B2, AP4M1, APOBEC3B, APRT, AQP8, ARFGEF1, ARHGAP1, ARHGAP11B, ARHGAP33, ARHGDIB, ARHGEF1, ARHGEF12, ARHGEF19, ARHGEF2,
ARID3A, ARMC9, ARPC5L, ARPIN, ARPIN-AP3S2, ARRDC3, ARRDC4, ASAH1, ASAP2, ASCC2, ASH2L, ASL, ATG2A, ATG5, ATOH1, ATOH8, ATP6V1F, ATP6V1G2, ATP6V1G2-DDX39B, ATXN1, ATXN2, ATXN7L1, AURKAIP1, AXIN2, AXL,
B2M, B4GALNT1, B4GALT5, B4GAT1, BACE2, BAZ1B, BAZ2A, BBC3, BBS10, BCL9, BCL9L, BCR, BDH2, BICD1, BICRA, BICRAL, BORCS5, BORCS8, BPIFB6, BPNT2, BPTF, BRD3OS, BRPF3, BSG, BTBD2,
BTF3L4, C19orf25, C19orf38, C19orf53, C19orf73, C1orf122, C1R, C2, C2CD2L, C2orf92, C5AR1, C5orf47, C6orf136, CACNA1A, CACNG5, CACNG7, CALN1, CALR, CAMKK2, CAPS2, CARF, CASP8, CASP9, CASTOR1, CATIP,
CBLN1, CBX6, CCAR2, CCDC160, CCDC28B, CCDC47, CCDC85C, CCDC9, CCL24, CCN1, CCNB3, CCNG2, CCNH, CCP110, CCS, CCT7, CD2BP2, CDC14A, CDC25B, CDC37, CDIPT, CDK18, CDK3, CDK4, CECR2,
CENPE, CENPM, CEP128, CEP250, CEP85L, CEPT1, CERCAM, CFAP157, CFAP46, CFAP91, CFDP1, CFP, CHAC1, CHD4, CHMP4A, CHP1, CHPF, CHRNA1, CIRBP, CITED1, CKAP5, CKLF, CLDN5, CLDN6, CLDND1,
CLIC1, CLIC2, CLN3, CLUH, CNNM4, CNOT10, COL16A1, COL1A1, COLGALT1, COMMD8, COPS7A, COQ8B, COTL1, COX10, COX6B2, CPAP, CPD, CPEB1, CPLANE2, CPS1, CREB3L1, CRELD1, CRIPAK, CRTAP, CRTC1,
CS, CSF2RB, CSK, CSNK1E, CSNK2B, CSPG4, CSRP2, CTNNA3, CTNNBIP1, CYP19A1, CYP1A1, CYP27B1, CYP4B1, CYRIB, CYTH1, CYTH2, DAGLB, DBP, DCAF10, DCAF11, DCBLD1, DCPH1, DCTD, DCUN1D2, DCXR,
DDX10, DDX42, DDX53, DENND3, DENND4B, DERL1, DEUP1, DEXI, DGKA, DGLUCY, DHRS12, DIAPH2, DIDO1, DIO1, DIPK2A, DLG1, DLG2, DLG3, DMAC2, DNAH9, DNAJB1, DNAJB5, DNAJC10, DNAJC14, DNAJC16,
DNAJC25, DNAJC25-GNG10, DNAJC6, DNAJC8, DOCK7, DOHH, DOK4, DONSON, DPAGT1, DPF3, DPP9, DRC9, DSTYK, DUS1L, DUSP19, DUSP7, DUSP8, DVL3, DYNLL1, DYSF, E2F2, E2F3, EARS2, EBI3, ECT2,
EDEM1, EEF1AKMT3, EFCAB11, EFCAB14, EFCAB7, EFHD1, EFNB1, EHMT2, EIF2AK3, EIF2B4, EIF2S3, EIF3H, ELMO2, ELP3, EMC9, EMSY, EN2, ENDOG, ENPP6, ENSA, ENTPD7, EP400P1, EPB41, EPC1, EPHA1,
EPHX1, EPOP, EPS15, ERCC1, ERF, ERGIC1, ERICH6, ERRFI1, ERVV-2, ESAM, ESF1, ESRRB, ETF1, ETFBKMT, ETHE1, ETS1, ETV3, ETV5, ETV6, EWSR1, EXD1, EXOSC7, EXPH5, F8, FAM117B,
FAM131A, FAM13A, FAM149A, FAM182B, FAM234B, FAM43A, FBLN7, FBRS, FBXL7, FBXO11, FBXO2, FBXO24, FBXO44, FBXO5, FBXO9, FBXW7, FCHO1, FCSK, FER, FEZ1, FGGY, FIS1, FIZ1, FKBP8, FLAD1,
FLII, FLNA, FMO5, FNDC11, FNIP2, FOXN4, FOXO4, FRYL, FUNDC1, FZD2, FZD9, G3BP1, GABBR1, GAL3ST1, GALE, GALNT11, GAN, GAS2L1, GATA3, GATAD2A, GBA2, GCN1, GFI1B, GGA1, GGT1,
GHDC, GIPC1, GIT1, GIT2, GJD3, GLRX, GLT8D2, GMEB1, GMEB2, GMFB, GNA12, GNB1, GNB4, GNL3L, GNS, GOLGA3, GON4L, GP9, GPAM, GPR158, GPR63, GPS1, GRHL1, GSE1, GSTO1,
GTF2A2, GTF2H1, GXYLT2, GYPC, H2AX, HACL2, HAPLN3, HAPLN4, HAUS2, HBP1, HCFC1, HDAC5, HDGF, HDLBP, HEMK1, HERPUD2, HES1, HES2, HES6, HEXIM1, HIBADH, HIBCH, HIF1AN, HIPK2, HIVEP3,
HMG20B, HMGB3, HNRNPH3, HNRNPL, HOMER1, HOXC13, HOXD8, HPS3, HROB, HSP90AB1, HTATSF1, HTD2, HYAL2, IBA57, IDI1, IER2, IER5, IFFO2, IFNAR2, IFT43, IFT81, IGFBP6, IGKV6D-41, IKBKB, IKBKE,
IKZF4, IL18BP, IL1R1, INCA1, ING2, INIP, INKA2, INPP5A, INPP5J, INPPL1, INTS6, IPO8, IQANK1, IRAG1, IRAK4, IREB2, IRF2BP1, IRGQ, ISLR, ITGA3, ITGB1, ITGB3BP, ITIH1, ITM2C, ITPK1,
ITPKC, ITPRIPL1, ITPRIPL2, IZUMO4, JAK2, JMJD4, JPH4, KANSL3, KCNH3, KCNK7, KCNN1, KCTD10, KCTD11, KCTD21, KCTD3, KCTD8, KDELR2, KDM4C, KDM6B, KHDC4, KIAA0753, KIAA0930, KIAA2013, KIF1C, KIF6,
KLC3, KLC4, KLHL25, KLHL5, KLK8, KMT2A, KPNA2, KPNA6, KRT222, KRT8, KSR1, KTN1, KYAT1, LANCL1, LARP1, LAT, LCNL1, LCORL, LEPR, LEPROT, LETMD1, LGR6, LHX6, LIG3, LINGO1,
LMAN2L, LMBR1, LMBR1L, LMCD1, LMNA, LMO2, LPIN1, LPXN, LRATD2, LRCH4, LRFN3, LRIG1, LRP6, LRRC23, LRRC8A, LRSAM1, LRTOMT, LSM12, LSR, LTAP1, LTK, MACF1, MAFG, MAGI1, MAIP1,
MAMLD1, MAP1S, MAP3K11, MAP3K12, MAP3K4, MAP3K7, MAP4K2, MAPK14, MAPK8IP1, MAPKAP1, MAPKAPK2, MAPKAPK3, MAPRE2, MARCHF3, MARK4, MAST1, MAT2B, MAU2, MB21D2, MBD5, MBOAT7, MCEMP1, MCM7, MCOLN1, MCRIP2,
MCUR1, MECOM, MED11, MED13L, MED22, MEF2B, MEF2D, MEIS1, MEIS3, METAP1, METAP2, METTL1, METTL21A, METTL26, MGAT4B, MGRN1, MGST1, MIA2, MICAL2, MICAL3, MIDEAS, MIEF2, MIF, MIGA2, MINDY2,
MKI67, MKLN1, MKNK1, MLLT6, MLXIP, MMAA, MMP15, MMP17, MNT, MOB3A, MOB3C, MOCOS, MORC2, MPLKIP, MPP1, MPP2, MPZL1, MRAS, MRM1, MROH8, MRPL2, MRPL39, MRPL44, MRPL55, MRPS17,
MRPS2, MRRF, MRTFA, MRTFB, MSH5, MSL1, MSLNL, MTERF2, MTMR11, MTTP, MVP, MYH10, MYLK, MYO9A, NAA25, NAA60, NABP2, NASP, NATD1, NAV1, NAV3, NBAS, NBEAL1, NBPF1, NBPF11,
NBPF12, NBPF15, NBPF3, NBPF9, NCOR2, NCS1, NDUFB9, NEBL, NEDD4L, NEK6, NEU1, NFATC4, NFIA, NFIB, NFIC, NFIX, NFKBIE, NFKBIL1, NFYC, NICN1, NIFK, NIPSNAP2, NKD2, NKX2-5, NKX3-2,
NME3, NMUR1, NOL12, NOS3, NPM3, NPY1R, NR2C2AP, NR2F2, NR3C2, NRL, NRXN3, NSMAF, NUCB1, NUCB2, NUMA1, NUP58, OAF, OGA, OR4K5, ORC4, OSBPL5, OSGIN1, OSR2, OTOG, OTUB2,
OTUD7A, OXR1, P2RX3, P2RX6, PAAT, PACSIN2, PAFAH1B2, PAK4, PALD1, PAN3, PAPOLA, PARD3B, PATL2, PBX1, PBX2, PCF11, PCGF6, PCM1, PCNX3, PCSK7, PDE2A, PDIK1L, PDXK, PELI2, PER2,
PES1, PEX11B, PEX19, PEX5, PFDN4, PFKP, PHETA1, PHF23, PHLDA1, PHOSPHO1, PHPT1, PHRF1, PI4K2A, PI4KA, PIAS3, PIAS4, PICALM, PIERCE1, PIEZO1, PIGR, PIK3C3, PIK3CB, PISD, PITX1, PJVK,
PLA2G4C, PLA2G6, PLAT, PLBD2, PLD1, PLEKHH1, PLP1, PMEPA1, PMP22, PNPLA6, PNPO, POC1A, POC1B, POC1B-GALNT4, POGK, POGZ, POLA1, POLDIP3, POLG2, POLI, POLR1G, POLR2B, POLR3E, POP5, PORCN,
POU2F1, PPFIA3, PPP1R13L, PPP1R14A, PPP1R14B, PPP1R14C, PPP1R18, PPP2R5B, PPP4R3A, PRCC, PRDM1, PRICKLE1, PRKAG1, PRKAR1A, PRKCSH, PRKD2, PRKRA, PRMT3, PROCA1, PROSER2, PRPF39, PRPF8, PRPH, PRR14, PRR14L,
PRRT1, PRSS33, PSD2, PSEN2, PSMD9, PSME4, PSTK, PTGES2, PTGR3, PTMA, PTPN1, PTPN21, PTPN4, PTPRS, PUS7L, PUSL1, PYM1, QRICH1, QTMAN, RAB11A, RAB11FIP1, RAB30, RABGGTB, RAN, RANBP1,
RANGRF, RAP1A, RARA, RASSF5, RBBP4, RBL1, RBM15, RBM18, RBM23, RBM27, RBM39, RBM44, RBMS2, RBPMS2, RCAN1, REEP4, RELA, REM2, RERE, REV3L, REXO1, REXO2, RFC2, RFNG, RFT1,
RFX5, RFXANK, RGS10, RGS12, RGS16, RGS9, RHOC, RHOD, RHOQ, RIC8A, RMND1, RNASEK, RNASEK-C17orf49, RNASET2, RND1, RNF227, RNF44, RNPS1, RO60, ROBO1, RPE, RPL12, RPL21, RPL35A, RPL7A,
RPN2, RPP14, RPS6KA1, RPS6KL1, RRAGB, RTCA, RTN4IP1, RYK, S100A16, SAMD13, SANBR, SARAF, SARDH, SATB2, SAXO5, SBDS, SCNN1A, SCP2, SDSL, SEC13, SEC14L1, SEC14L2, SEC22C, SEC31A, SELENOM,
SEMA3B, SEMA4C, SEMA6B, SEMA6C, SEPHS2, SEPTIN9, SERGEF, SERPINF1, SERTAD2, SERTAD3, SETD2, SF3A3, SFXN5, SGK3, SH2D6, SH3BGR, SH3PXD2B, SHB, SHISA5, SHKBP1, SIDT2, SIGLEC6, SLC12A5, SLC16A3, SLC22A17,
SLC25A12, SLC25A22, SLC25A23, SLC25A28, SLC25A37, SLC25A46, SLC25A53, SLC26A6, SLC27A1, SLC29A4, SLC2A4, SLC35C1, SLC35D1, SLC35D4, SLC39A13, SLC39A8, SLC44A2, SLC4A11, SLC4A1AP, SLC6A9, SLC8B1, SLC9A6, SLC9A9, SLC9D1, SMAD6,
SMAP2, SMARCA2, SMARCA4, SMARCB1, SMYD2, SNAP29, SNAP47, SND1, SNED1, SNPH, SNUPN, SNX12, SNX32, SNX8, SOCS2, SOHLH2, SORBS1, SOSTDC1, SOX5, SP3, SPACA6, SPATA24, SPATC1L, SPIN1, SPN,
SPPL2A, SPRY1, SPRY4, SPSB1, SQSTM1, SREBF1, SREBF2, SRF, SRGN, SRP54, SRRM5, SRSF9, SSBP4, ST3GAL2, ST3GAL3, ST6GALNAC6, STK35, STK36, STKLD1, STX16, STX16-NPEPL1, STX2, STX3, STX5, SUB1,
SUCLG2, SUGCT, SUGP1, SULT2B1, SUMF1, SUPT7L, SURF4, SUSD6, SYCP2L, SYNCRIP, SYPL2, SYT7, SYTL4, SZRD1, TAF6L, TAGLN2, TAL1, TAOK3, TAPT1, TARS2, TATDN1, TBC1D13, TBCC, TBCK, TBKBP1,
TBXAS1, TCF7, TCN2, TCP10L, TCP11L2, TDG, TDP1, TDP2, TEKT4, TELO2, TENT5B, TEX2, TFDP1, THUMPD2, TK2, TKT, TLCD3B, TLCD4, TLCD4-RWDD3, TLE4, TM2D1, TMC6, TMED1, TMED10, TMEM119,
TMEM120B, TMEM123, TMEM140, TMEM143, TMEM145, TMEM160, TMEM164, TMEM167A, TMEM176B, TMEM184B, TMEM187, TMEM198, TMEM232, TMEM236, TMEM245, TMEM248, TMEM37, TMEM39B, TMEM74, TMEM91, TMT1A, TMUB2, TMX2, TNFRSF12A, TNK2,
TNRC18, TNRC6B, TOLLIP, TOM1L2, TOPBP1, TPRA1, TRA2A, TRAPPC14, TRAPPC2, TRAPPC2B, TRAPPC8, TRAPPC9, TRIB1, TRIM21, TRIM44, TRIM65, TRIP10, TRMT10A, TRMT2A, TRPS1, TRPV6, TRRAP, TSC1, TSC22D1, TSC22D3,
TSC22D4, TSHZ2, TSLIG1, TSPAN3, TSPAN31, TTC21B, TTC23, TTC39A, TUBA1C, TUBAL3, TULP2, TWSG1, TXNDC11, TXNDC12, TXNDC17, TYW1, TYW5, UBALD1, UBALD2, UBAP2L, UBASH3B, UBE2D2, UBE2E2, UBE2F, UBE2F-SCLY,
UBE2I, UBE2N, UBE2V1, UBE3B, UBFD1, UBR5, UGGT2, UHRF2, UNC13A, UPP2, UQCC6, USF3, USP10, USP2, USP22, USP30, USP35, USP36, USP45, USP49, UTP23, UTS2B, UVSSA, VAMP4, VAPA,
VASH1, VASN, VASP, VAT1, VEGFD, VGF, VKORC1L1, VPS37D, VPS51, VPS8, VPS9D1, VSTM2L, WDR37, WDR43, WDR5, WDR81, WDR89, WDSUB1, WIZ, WRAP73, XPO7, XPR1, XRCC4, XXYLT1, YARS1,
YBX3, YIPF1, YJU2B, YOD1, YPEL2, YPEL5, YRDC, YTHDC2, ZBTB12, ZBTB22, ZBTB7A, ZBTB7C, ZBTB8A, ZC3H13, ZDHHC23, ZFAND1, ZFAND3, ZFAND5, ZFAND6, ZFP64, ZFP69, ZFP91, ZFP91-CNTF, ZFTA, ZFX,
ZKSCAN3, ZMYM3, ZMYM4, ZMYM6, ZNF12, ZNF256, ZNF275, ZNF408, ZNF416, ZNF44, ZNF48, ZNF524, ZNF547, ZNF548, ZNF551, ZNF564, ZNF575, ZNF576, ZNF581, ZNF596, ZNF609, ZNF623, ZNF644, ZNF668, ZNF672,
ZNF683, ZNF684, ZNF700, ZNF703, ZNF709, ZNF76, ZNF783, ZNF792, ZNF865, ZSCAN5A, ZSWIM4, ZYG11B
